MP:0001209 spontaneous skin ulceration
Mus musculus, Enrichr library MGI Mammalian Phenotype 2017

Set type: genes associated with a phenotype

Genes (21):
- Clic4 (chloride intracellular channel 4)
- Col5a2 (collagen, type V, alpha 2)
- E2f4 (E2F transcription factor 4)
- Errfi1 (ERBB receptor feedback inhibitor 1)
- Fads2 (fatty acid desaturase 2)
- Fn1 (fibronectin 1)
- Ikbkg (inhibitor of kappaB kinase gamma)
- Itgb2 (integrin beta 2)
- Lamc2 (laminin, gamma 2)
- Ly6a (lymphocyte antigen 6 family member A)
- Naglu (alpha-N-acetylglucosaminidase (Sanfilippo disease IIIB))
- Neil1 (nei endonuclease VIII-like 1 (E. coli))
- Nfkbia (nuclear factor of kappa light polypeptide gene enhancer in B cells inhibitor, alpha)
- Nfkbiz (nuclear factor of kappa light polypeptide gene enhancer in B cells inhibitor, zeta)
- Plcb3 (phospholipase C, beta 3)
- Ptch2 (patched 2)
- Ptpn6 (protein tyrosine phosphatase, non-receptor type 6)
- Rbl1 (RB transcriptional corepressor like 1)
- Rbm38 (RNA binding motif protein 38)
- Scd1 (stearoyl-Coenzyme A desaturase 1)
- TP63
